MP_ABNORMAL_THYMOCYTE_APOPTOSIS
Mus musculus, MSigDB 2026.2.Mm, Mammalian Phenotype Ontology

change in the timing or the number of immature T cells located in the thymus that are undergoing programmed cell death

Exact source: MP:0009258

Members (45):
Bcl2l11, Rorc, Pole3, Cyrib, Casp9, Ets1, Twsg1, Cops6, Traf2, Lrrc8a, Stk38, Lcn2, Pnp, St14, Ing1, Tle4, Stat3, Nr3c1, Prkdc, Birc6, Usp4, Ripk1, Mdm2, Cdk6, Runx1,
Map2k6, Bcl11b, Trp53, Il15ra, Klf13, Dtx1, Dnmt3b, Faim, Rnf8, Cd247, Gt(ROSA)26Sor, Rps27l, Rap1gds1, Stub1, Perp, Braf, Tmem109, Mdm4, Trp73, Nhej1
